Set: Picibanil
Species: Homo sapiens
Database: Harmonizome dataset CTD Gene-Chemical Interactions
Link: http://ctdbase.org/detail.go?type=chem&acc=D010844
Set type: chemical
Association: gene-chemical associations by manual literature curation
Measurement: association by literature curation

Genes (7):
- TLR4 (toll like receptor 4)
- TNF (tumor necrosis factor)
- CCL4 (C-C motif chemokine ligand 4)
- IL18 (interleukin 18)
- IL10 (interleukin 10)
- CCL3 (C-C motif chemokine ligand 3)
- IFNG (interferon gamma)
